Organism: Mus musculus
Source: MSigDB 2026.2.Mm, GO biological process

Members (7):
Ccl2, Ccl3, Ccl5, Ccl7, Cxcl14, Klrk1, Xcl1

Gene set: GOBP_NATURAL_KILLER_CELL_CHEMOTAXIS
natural killer cell chemotaxis
Exact source: GO:0035747
